iModulon: pseudogene iModulon
Species: Sulfolobus acidocaldarius DSM 639
Database: iModulonDB, dataset modulome
Category: Genomic
Method: independent component analysis of an RNA expression compendium
Expression variance explained: 0.37%

Member genes:
- SACI_RS05165: hypothetical protein
- Saci_1798 (SACI_RS08610): hypothetical protein
